SP1 (Sp1 transcription factor)
Homo sapiens, ChEA3, ARCHS4 co-expression library

Content: the 300 genes whose expression follows the factor's most closely across public RNA-seq samples

Co-expressed genes (300):
PBX2, IQGAP1, SMCR8, NUFIP2, IGF2R, BLTP2, PICALM, KMT2D, ZBTB7B, IGHD1-1, IGHD1-14, IGHD1-20, IGHD1-26, IGHD1-7, IGHD1OR15-1A, IGHD1OR15-1B, IGHD2-21, IGHD4-11, IGHD4-17, IGHD4-23, IGHD4-4, IGHD4OR15-4A, IGHD4OR15-4B, IGHD5-12, IGHD5-18,
IGHD5-24, IGHD5-5, IGHD5OR15-5A, IGHD5OR15-5B, IGHD6-13, IGHD6-19, IGHD6-25, IGHD6-6, IGHD7-27, IGHVIII-22-2, TRBD1, TRDD1, TRDD2, TRDD3, NMTRS-TGA3-1, TRIM60P10Y, SRRM2, ELOCP4, RNF169, MCL1, IGHD3OR15-3A, IGHD3OR15-3B, TSPY21P, KRTAP5-14P, DDX17,
ELOCP13, YWHAEP2, KDM5C, TRIM25, CNOT1, TSPY16P, EIF4B, FAM120A, MTND3P3, IGHD2OR15-2A, IGHD2OR15-2B, KLF13, ELF4, HNRNPUL1, ACIN1, ELOCP9, XPO6, MED13L, CDY8P, SLC6A6, ISY1-RAB43, TRIP12, EHBP1L1, TCF20, PTBP3,
PRPF8, MTND3P20, UPF1, NOP9, TRRAP, NSD1, TLN1, PRRC2A, STAT6, ARAP1, ATP11B, IGKV2D-36, GRK2, NBEAL2, HUWE1, WNK1, ACTR2, HNRNPL, ADAR, MARK2, ELOCP10, ELOCP34, U2AF2, KDM2A, KDM3B,
NOTCH2, UBR4, DNM2, CPSF7, KHNYN, LMNB1, NADK, GCN1, CRIPTOP1, EEF2, USP9YP24, SEC16A, STRN, NUP153, ARHGEF2, BRK1P2, RXRA, INPPL1, RAD23B, UBTF, SUPT6H, SBNO2, TLR8, ATXN7L3, IGHVII-67-1,
SRCAP, EP300, ZDHHC5, HDGF, MAP3K3, SMARCD2, HNRNPU, VASP, WDTC1, FBRS, MSN, LASP1, ESYT2, ZNF217, ZDHHC18, PPP1R9B, ELOCP17, RCC2, SH3BP5L, GANAB, SF1, IPO7, PCNX3, PRKDC, MYH9,
BAG6, WDR26, STAT5B, UBE2V1P7, NUP210, RASSF3, LARP1, GLYR1, AHNAK, MTA2, ANP32A, HCFC1, SF3A1, APH1A, RBMY2UP, MNDA, AFF1, BAZ2A, ARHGEF11, PATL1, PPP6R1, SSH2, FRAT2, NCF2, KPNB1,
LENG8, WDR82, ZC3H11A, TAP2, EIF4G1, PAK2, MXD1, INCENP, SMG5, GATAD2A, TRANK1, ZDHHC20, HIRA, GRK6, CBL, MYO9B, ASXL2, TXNIP, TMEM164, CTSS, USP32, ATXN1L, NIBAN1, LDB1, RAB35,
CTDSP2, ARHGAP30, AKT1, CSNK1G2, ADGRE3, SMCHD1, LRP10, DIAPH1, TYK2, MAZ, DDX42, USP19, POM121, PTPRJ, UBR5, MOGS, MAML1, FMNL1, SEPTIN9, TNFRSF10C, SMG7, ERGIC1, CMTR1, KMT2B, DOCK2,
CLTC, CSK, SH3BP1, MED13, TAOK2, AKNA, SMG1, NUP205, NACC1, RAPGEF1, JADE2, ABHD17AP7, PPP1R18, DAZAP1, ZNF664, ZNF646, EPB41, PCNX1, TLR4, GNAI2, MBD2, PREX1, SZRD1, P2RY13, TLE3,
MKNK2, CDKN1B, CANT1, CARM1, RARA, NR2C2, UHMK1, MPEG1, TKT, MAPK14, LRRK2, RPS6KA1, HIPK1, GMIP, CIC, DOCK8, MLLT6, PRR12, SNRNP200, CXCR2, UBN1, TBC1D2B, DCAF15, FAM53B, MED12,
CHST15, WIPF1, TATDN2, SRP14, SMAP2, TET3, MYO1F, GTF3C1, USP7, KDM7A, CREBBP, SUN2, MTPN, B4GALT5, VNN2, BCL9L, XPO1, ARRB2, DICER1, LCP1, PABPC1, HDAC7, UGGT1, CDK12, GPBP1L1
